Organism: Homo sapiens
Source: miEAA, HMDD precursor

microRNAs (40):
hsa-let-7b, hsa-let-7e, hsa-mir-106a, hsa-mir-122, hsa-mir-126, hsa-mir-144, hsa-mir-145, hsa-mir-146a, hsa-mir-148a, hsa-mir-148b, hsa-mir-150, hsa-mir-155, hsa-mir-15a, hsa-mir-15b, hsa-mir-17, hsa-mir-187, hsa-mir-192, hsa-mir-194-1, hsa-mir-194-2, hsa-mir-199a-1, hsa-mir-199a-2, hsa-mir-203a, hsa-mir-204, hsa-mir-20a, hsa-mir-20b,
hsa-mir-21, hsa-mir-210, hsa-mir-214, hsa-mir-221, hsa-mir-223, hsa-mir-27a, hsa-mir-29a, hsa-mir-320a, hsa-mir-34a, hsa-mir-377, hsa-mir-423, hsa-mir-494, hsa-mir-497, hsa-mir-613, hsa-mir-874

microRNA set: Ischemia-Reperfusion Injury
